# SMURF1

Organism: Homo sapiens
Source: Harmonizome dataset Hub Proteins Protein-Protein Interactions
Set type: hub protein
Association: protein-hub protein associations from aggregated protein-protein interaction data
Measurement: association by data aggregation

SMAD specific E3 ubiquitin protein ligase 1. This gene encodes a ubiquitin ligase that is specific for receptor-regulated SMAD proteins in the bone morphogenetic protein (BMP) pathway. This protein plays a key roll in the regulation of cell motility, cell signalling, and cell polarity. Alternative splicing results in multiple transcript variants encoding different isoforms.[provided by RefSeq, Dec 2010] (NCBI Entrez Gene Database, 57154)

Genes (119):
ACVR1B ANAPC5 AP2B1 APBB2 ARHGAP15 ARHGEF1 ARHGEF11 ARHGEF7 ARHGEF9 ARL14 ARL4D ASH2L AVEN CDC40 CDK14 CDKL1 CSNK2A2 CUL5 CXXC1 DNAJC7 DUSP13B DVL2 ECSIT ELP3 ETV6
FBXO24 FBXO3 FBXO30 FCHO1 FKBP1A GAR1 GNG11 GRIPAP1 HDGFL3 ING2 INPP5B IRAK2 LHX9 LIMS1 LONRF3 MAP2K3 MAP3K2 MAP3K7 NAA16 NAA20 NDFIP2 OCLN OSBPL3 OXSR1 PAK1
PAK1IP1 PDLIM7 PLEKHO1 PPP1CB PPP2R2D PRKCZ PWP1 RAPSN RASD2 RGL3 RHOA RHOBTB1 RHPN2 RIPK2 RIT1 RLIM RNF11 RNF138 RNF14 RNF141 RPS27A RRP9 RTKN RUNX3 SASH3
SF3A1 SKIC8 SMAD1 SMAD2 SMAD3 SMAD4 SMAD5 SMAD6 SMAD7 SMURF2 SQSTM1 SRSF4 SRSF5 STAT1 STK35 STRAP STUB1 TBL2 TGFBR1 TGFBR2 TNNT1 TRAF2 TRAF3 TRAF4 TRAF5
TRAF6 TRIB3 TRIM25 TRIM35 TSSK4 TTC17 UBA52 UBB UBC UBTF UBXN1 UHMK1 ULK4 UNKL USP45 WEE1 XPO1 ZBTB8A ZBTB8B

Link: http://www.ncbi.nlm.nih.gov/gene/57154
